Organism: Danio rerio
Source: ZFIN single-gene phenotypes, by affected structure or process
Aspect: biological process

Genes whose perturbation gives this phenotype (1):
- trpa1b (transient receptor potential cation channel, subfamily A, member 1b): (decreased occurrence) WT + MO1-trpa1b ZDB-PUB-131121-13

Phenotype: chemosensory behavior
Behavior that is dependent upon the sensation of chemicals.
Identifier: GO:0007635
Synonyms: behavioral response to chemical stimulus; behavioural response to chemical stimulus; chemosensory behaviour
Parent terms: is a behavior; part of response to chemical
